TG(24:0/22:4(7Z,10Z,13Z,16Z)/20:5(5Z,8Z,11Z,14Z,17Z))
Homo sapiens, Harmonizome dataset HMDB Metabolites of Enzymes

Link: http://www.hmdb.ca/metabolites/HMDB47529
Set type: metabolite
Association: protein-metabolite associations by manual literature curation
Measurement: association by literature curation

Genes (34):
- APOA1 (apolipoprotein A1)
- APOA4 (apolipoprotein A4)
- APOA5 (apolipoprotein A5)
- APOB (apolipoprotein B)
- APOC3 (apolipoprotein C3)
- APOE (apolipoprotein E)
- CD36 (CD36 molecule (CD36 blood group))
- CEL (carboxyl ester lipase)
- CES1 (carboxylesterase 1)
- CETP (cholesteryl ester transfer protein)
- CPT1A (carnitine palmitoyltransferase 1A)
- CPT1B (carnitine palmitoyltransferase 1B)
- CPT2 (carnitine palmitoyltransferase 2)
- DGAT1 (diacylglycerol O-acyltransferase 1)
- DGAT2 (diacylglycerol O-acyltransferase 2)
- LIPA (lipase A, lysosomal acid type)
- LIPC (lipase C, hepatic type)
- LIPE (lipase E, hormone sensitive type)
- LIPF (lipase F, gastric type)
- LIPG (lipase G, endothelial type)
- LPL (lipoprotein lipase)
- MGLL (monoglyceride lipase)
- MOGAT1 (monoacylglycerol O-acyltransferase 1)
- MOGAT2 (monoacylglycerol O-acyltransferase 2)
- MOGAT3 (monoacylglycerol O-acyltransferase 3)
- MTTP (microsomal triglyceride transfer protein)
- P4HB (prolyl 4-hydroxylase subunit beta)
- PLB1 (phospholipase B1)
- PNLIP (pancreatic lipase)
- PNLIPRP1 (pancreatic lipase related protein 1)
- PNLIPRP2 (pancreatic lipase related protein 2 (gene/pseudogene))
- PNPLA3 (patatin like domain 3, 1-acylglycerol-3-phosphate O-acyltransferase)
- PNPLA4 (patatin like domain 4, phospholipase and triacylglycerol lipase)
- SLC27A1 (solute carrier family 27 member 1)
